Organism: Xenopus laevis
Source: Alliance of Genome Resources disease annotations
Evidence codes: IEA electronic annotation

Associated genes (9):
- mgmt.L (O-6-methylguanine-DNA methyltransferase L homeolog): implicated via orthology, IEA based on MGMT (Hsa)
- slc2a2.L (solute carrier family 2 member 2 L homeolog): marker via orthology, IEA based on SLC2A2 (Hsa)
- mgmt.S (O-6-methylguanine-DNA methyltransferase S homeolog): implicated via orthology, IEA based on MGMT (Hsa)
- sstr4.S (somatostatin receptor 4 S homeolog): marker via orthology, IEA based on SSTR4 (Hsa)
- slc2a2.S (solute carrier family 2 member 2 S homeolog): marker via orthology, IEA based on SLC2A2 (Hsa)
- sstr4.L (somatostatin receptor 4 L homeolog): marker via orthology, IEA based on SSTR4 (Hsa)
- daxx.L (death-associated protein 6 L homeolog): implicated via orthology, IEA based on DAXX (Hsa)
- btc.S (betacellulin S homeolog): marker via orthology, IEA based on BTC (Hsa)
- btc.L (betacellulin L homeolog): marker via orthology, IEA based on BTC (Hsa)

Further genes annotated to more specific terms (5):
igf1r.L, igf1r.S, men1.L, met.L, met.S

Disease: pancreatic endocrine carcinoma
An islet cell tumor that has material basis in epithelial cells.
Identifier: DOID:1798
Synonyms: carcinoma of endocrine pancreas; islet cell carcinoma; islet cell carcinomas; Islet Cell Tumor, Malignant; malignant neoplasm of islets of Langerhans; pancreatic neuroendocrine carcinoma
Parent terms: is a pancreatic cancer; is a islet cell tumor; is a adenocarcinoma
Child terms with annotated genes: gastrinoma (9)
